Disease: generalized epilepsy with febrile seizures plus 9
Species: Caenorhabditis elegans
Database: Alliance of Genome Resources disease annotations
Description: A generalized epilepsy with febrile seizures plus that has material basis in heterozygous mutation in STX1B on chromosome 16p11.2.
Identifier: DOID:0111301
Synonyms: GEFS+9; GEFS+, type 9; GEFSP9; generalised epilepsy with febrile seizures plus 9; generalised epilepsy with febrile seizures plus type 9; generalized epilepsy with febrile seizures plus, type 9
Parent terms: is a generalized epilepsy with febrile seizures plus
Evidence codes: IEA electronic annotation

Associated genes (1):
- unc-64 (Syntaxin-1A homolog): implicated via orthology, IEA based on STX1B (Hsa)
